# Protein Localization to Condensed Chromosome (GO:1903083)

Organism: Homo sapiens
Source: Enrichr library GO Biological Process 2026
Set type: genes annotated to a Gene Ontology biological process
Resource: http://www.geneontology.org/

Genes (12):
AURKB, BUB3, CDK1, CHAMP1, G2E3, IK, KNL1, MTBP, SPDL1, TTK, ZW10, ZWILCH
